GO term: endothelin receptor signaling pathway
Species: Macaca mulatta
Database: Gene Ontology annotations
Description: A G protein-coupled receptor signaling pathway initiated by endothelin binding to its receptor on the surface of a target cell, and ending with the regulation of a downstream cellular process, e.g. transcription.
Identifier: GO:0086100
Parent terms: is a G protein-coupled receptor signaling pathway
Aspect: biological process
Evidence codes: IBA biological aspect of ancestor; IEA electronic annotation

Genes annotated directly (3):
- BCAR3 (BCAR3 adaptor protein, NSP family member): involved in, IBA; IEA
- EDNRA (endothelin receptor type A): involved in, IBA; IEA
- EDNRB (endothelin receptor type B): involved in, IEA; IBA

Genes annotated directly: involved in, IEA (7):
- BCAR1 (BCAR1 scaffold protein, Cas family member)
- CDC42 (cell division cycle 42)
- EDN1 (endothelin 1)
- EDN2 (endothelin 2)
- GNA11 (G protein subunit alpha 11)
- PTK2B (protein tyrosine kinase 2 beta)
- SIX1 (SIX homeobox 1)
